Relations of Homo sapiens IL22RA1 in MSigDB transcription factor motif sets, through Pathway Commons

IL22RA1 has its expression controlled by FOXO4; IRF1; IRF7; IRF8; JUN; SP1; STAT1; STAT2.